Disease: brain small vessel disease 5 with osteoporosis
Species: Rattus norvegicus
Database: Alliance of Genome Resources disease annotations
Description: A brain small vessel disease characterized by onset of neurologic symptoms in adulthood. Features include cognitive decline, psychiatric disturbances, osteoporosis with frequent fractures, and cerebral infarctions associated with brain imaging abnormalities, including lacunal infarcts, microbleeds, enlarged perivascular spaces, white matter abnormalities, and brain atrophy that has material basis in heterozygous mutation in the ARHGEF15 gene on chromosome 17p13.
Identifier: DOID:0061235
Synonyms: ARHGEF15-RELATED CONDITION; brain small vessel disease 5; BSVD5
Parent terms: is a autosomal dominant disease; is a brain small vessel disease
Evidence codes: IEA electronic annotation

Associated genes (1):
- Arhgef15 (Rho guanine nucleotide exchange factor 15): implicated via orthology, IEA based on ARHGEF15 (Hsa)
